Organism: Mus musculus
Source: miEAA, miRPathDB GO Molecular function mature

microRNAs (1):
- mmu-miR-3964

microRNA set: SNARE binding
